Organism: Homo sapiens
Source: Harmonizome dataset CTD Gene-Chemical Interactions
Set type: chemical
Association: gene-chemical associations by manual literature curation
Measurement: association by literature curation

Genes (10):
- SLC4A1 (solute carrier family 4 member 1 (Diego blood group))
- CXCL8 (C-X-C motif chemokine ligand 8)
- CA4 (carbonic anhydrase 4)
- SLC13A4 (solute carrier family 13 member 4)
- ICAM1 (intercellular adhesion molecule 1)
- CA9 (carbonic anhydrase 9)
- SLC13A1 (solute carrier family 13 member 1)
- VCAM1 (vascular cell adhesion molecule 1)
- CA1 (carbonic anhydrase 1)
- CA2 (carbonic anhydrase 2)

Set: Sulfates
Salts and esters of sulfuric acid (Chemical Entities of Biological Interest Ontology, CHEBI_26820)
Link: http://ctdbase.org/detail.go?type=chem&acc=D013431
